# GO0031625 ubiquitin protein ligase binding

Organism: Homo sapiens
Source: miEAA, miRWalk GO mature

microRNAs (182):
hsa-let-7a-5p hsa-let-7b-5p hsa-let-7c-5p hsa-let-7d-5p hsa-let-7e-5p hsa-let-7f-5p hsa-miR-1-3p hsa-miR-100-5p hsa-miR-101-3p hsa-miR-103a-3p hsa-miR-106a-5p hsa-miR-106b-3p hsa-miR-106b-5p hsa-miR-107 hsa-miR-10a-5p hsa-miR-10b-5p hsa-miR-122-5p hsa-miR-1224-5p hsa-miR-1226-3p hsa-miR-1229-3p hsa-miR-124-3p hsa-miR-125a-5p hsa-miR-125b-5p hsa-miR-1260b hsa-miR-128-3p
hsa-miR-1285-3p hsa-miR-1296-5p hsa-miR-1297 hsa-miR-130a-3p hsa-miR-130b-3p hsa-miR-130b-5p hsa-miR-132-3p hsa-miR-136-5p hsa-miR-138-5p hsa-miR-142-3p hsa-miR-143-3p hsa-miR-145-5p hsa-miR-146a-5p hsa-miR-146b-5p hsa-miR-148a-3p hsa-miR-148b-3p hsa-miR-149-5p hsa-miR-150-5p hsa-miR-153-3p hsa-miR-155-5p hsa-miR-15a-5p hsa-miR-15b-5p hsa-miR-16-5p hsa-miR-17-3p hsa-miR-17-5p
hsa-miR-181a-5p hsa-miR-181b-5p hsa-miR-181c-5p hsa-miR-181d-5p hsa-miR-182-5p hsa-miR-183-5p hsa-miR-186-5p hsa-miR-18a-3p hsa-miR-18a-5p hsa-miR-192-5p hsa-miR-193a-3p hsa-miR-193b-3p hsa-miR-195-5p hsa-miR-196a-5p hsa-miR-196b-5p hsa-miR-197-3p hsa-miR-199b-5p hsa-miR-19a-3p hsa-miR-19b-3p hsa-miR-200a-3p hsa-miR-200b-3p hsa-miR-200c-3p hsa-miR-204-5p hsa-miR-20a-5p hsa-miR-20b-5p
hsa-miR-21-5p hsa-miR-210-3p hsa-miR-212-3p hsa-miR-214-3p hsa-miR-215-5p hsa-miR-216a-5p hsa-miR-217-5p hsa-miR-22-3p hsa-miR-221-3p hsa-miR-222-3p hsa-miR-224-5p hsa-miR-23a-3p hsa-miR-23b-3p hsa-miR-24-2-5p hsa-miR-24-3p hsa-miR-25-3p hsa-miR-26a-5p hsa-miR-26b-5p hsa-miR-27a-3p hsa-miR-27b-3p hsa-miR-28-5p hsa-miR-296-3p hsa-miR-296-5p hsa-miR-29a-3p hsa-miR-29b-3p
hsa-miR-29c-3p hsa-miR-30a-5p hsa-miR-30c-5p hsa-miR-30d-5p hsa-miR-30e-3p hsa-miR-30e-5p hsa-miR-31-5p hsa-miR-32-5p hsa-miR-320a-3p hsa-miR-320c hsa-miR-324-3p hsa-miR-324-5p hsa-miR-326 hsa-miR-328-3p hsa-miR-330-5p hsa-miR-331-3p hsa-miR-335-5p hsa-miR-339-5p hsa-miR-33a-5p hsa-miR-340-5p hsa-miR-342-3p hsa-miR-34a-5p hsa-miR-34b-3p hsa-miR-34b-5p hsa-miR-34c-5p
hsa-miR-361-5p hsa-miR-3619-5p hsa-miR-365a-3p hsa-miR-373-3p hsa-miR-374b-5p hsa-miR-375-3p hsa-miR-378a-3p hsa-miR-378a-5p hsa-miR-380-5p hsa-miR-421 hsa-miR-423-3p hsa-miR-423-5p hsa-miR-424-5p hsa-miR-425-3p hsa-miR-425-5p hsa-miR-4284 hsa-miR-429 hsa-miR-4326 hsa-miR-449a hsa-miR-451a hsa-miR-454-3p hsa-miR-484 hsa-miR-485-5p hsa-miR-486-5p hsa-miR-504-5p
hsa-miR-505-3p hsa-miR-505-5p hsa-miR-511-5p hsa-miR-519c-3p hsa-miR-520h hsa-miR-590-3p hsa-miR-605-5p hsa-miR-608 hsa-miR-612 hsa-miR-615-3p hsa-miR-630 hsa-miR-652-3p hsa-miR-675-5p hsa-miR-7-5p hsa-miR-708-3p hsa-miR-744-5p hsa-miR-769-3p hsa-miR-769-5p hsa-miR-877-3p hsa-miR-877-5p hsa-miR-9-5p hsa-miR-92a-3p hsa-miR-92b-3p hsa-miR-93-3p hsa-miR-93-5p
hsa-miR-935 hsa-miR-940 hsa-miR-96-5p hsa-miR-98-5p hsa-miR-99a-5p hsa-miR-99b-3p hsa-miR-99b-5p
